Organism: Homo sapiens
Source: Harmonizome dataset BioGPS Human Cell Type and Tissue Gene Expression Profiles
Set type: cell type or tissue
Association: gene-cell type or tissue associations by differential expression of gene across cell types and tissues
Measurement: gene expression by microarray

High expression (1435):
SIDT1, FCER1A, NGLY1, CYTH4, BLTP2, PLAC8, FERMT3, INTS12, MAPKAPK2, IL3RA, CCDC183, P2RY14, RUBCN, CBX4, LAIR1, SCT, CXCR3, CUEDC1, CSF2RA, ARHGAP27, SLA2, GNA13, ACOX3, CCDC50, UNC93B1,
MIA3, CMTM3, AJAP1, WDR70, ASIP, CBFA2T3, CYP20A1, TRPM2, PTBP3, PTCRA, MYCL, CIB2, AMDHD2, KCTD5, KCNK17, KCNK10, DDX51, TMEM8B, GIT2, TRAF4, RNASE6, MIF4GD, EPHB1, NOPCHAP1, IL18R1,
IGLV4-60, UGCG, LOC100505650, DBNL, ZFYVE26, NCBP3, SHD, PHEX, GPR183, GUCY2D, NCKAP1L, OFD1, LILRB4, NME8, NIBAN3, DNASE1L3, DIPK2A, PRMT7, DHX58, CCDC88A, MICAL1, RAB4B, PTPRS, RC3H2, IRF7,
IRF8, TNFRSF17, CYB561A3, MTMR1, SCYL3, SYK, TLR7, GZMB, CCR2, TATDN3, ST3GAL2, PPM1J, BLNK, LTK, CMKLR1, TRABD, SLC2A8, DUSP5, SPCS3, IGFLR1, GPX7, HPS3, STAT2, NRAS, SLC25A28,
NUDT22, DKFZP586I1420, SLC15A4, ZDHHC17, IFNAR2, BCL11A, SAP30BP, LILRA4, MX1, MDFIC, UBE2J1, SCAMP2, OPN3, DNM2, CD2AP, TOX4, N4BP2L1, TMEM268, HIVEP1, ULK1, IDH3A, CDV3, SH2B3, EDEM2, PRRC1,
RMC1, MILR1, AP3D1, CUL4B, RABGAP1L, ZSCAN1, SMC6, STK11IP, TCF4, MFSD12, TNFRSF21, C3orf38, STT3A, COPA, NFX1, SEC61B, SRPRA, NMT1, CHPF2, PTPRE, TMEM39B, MAN2B1, FCHSD2, ALG14, PPP1R14B,
TRAPPC6A, TXNDC11, USP36, FUT7, AGA, MAU2, TMX1, VPS26C, TBC1D9, TMEM109, M6PR, FLJ42627, SELENOS, GORASP2, ATP13A1, CD4, ETV6, SLC33A1, RAB21, TTC39A, LYSMD2, SLC18B1, USO1, PDSS2, ZNF45,
MGAT2, NIPA2, ERP29, CUX2, GABPA, CTNS, B4GALT3, SEL1L3, SGSM3, TNF, DNAJC7, ATG101, MYCBP, NSUN2, NADSYN1, ALDH16A1, SSR1, PDPK1, INPP4A, MYO1E, PTK7, H1-3, EPHA2, WDR46, ZNF706,
ZNF134, KLHL6, SUSD1, ATP13A2, WDR83, MED9, FLT3, BTAF1, SUMO3, SFT2D1, UBE2W, MESD, ATF6B, AP5Z1, CLP1, DCPS, TRIT1, STX7, TPP1, ALOX5AP, MTDH, TRDMT1, PALD1, JAML, ZDHHC4,
TRPV5, PRKCD, CLEC10A, TP53I13, ABRAXAS2, TARBP1, THOC6, KCNA5, EAF2, IFI35, OSGEPL1, CERS5, KMO, PIP4P1, TPK1, LAMP5, LY6G5C, PTPN1, P3H2, DHTKD1, DHRS4, CD180, RPP25, HLA-DRB4, SLC44A2,
PNOC, UVRAG, ACCS, TBX19, MPEG1, IRF4, SLC9A5, SLC12A3, CCR5, BAK1, RAB38, SFT2D2, PROC, SPIB, NFKBIZ, ECHDC1, HPS5, ST6GALNAC4, PLEKHA8P1, SERTAD3, COBLL1, RGS1, ZC3H11A, SCYL2, NXT2,
PFKFB2, PIK3CG, NAGA, BRI3BP, MCOLN2, SEC23IP, SPCS1, HLA-DMB, HLA-DPA1, TRAM1, HM13, ALG3, HLA-DMA, NCOA3, TOP6BL, TGIF2, MXD4, NAGK, CDK9, ZNF589, ZZZ3, SAMHD1, TAPBPL, SMPD3, CDK2AP2,
SCNM1, ATP2A3, SMARCAL1, SERTAD2, MALT1, AP3M1, PSEN1, NUP62, GRK2, CHST12, LIME1, CORO1C, EXOC2, RNASET2, TTC7A, DENND1B, CDC40, POP4, OTULINL, CLN8, PAXX, UBXN4, CPNE3, EIF4ENIF1, PARP10,
CYYR1, SNX9, RAB22A, SRP72, ERCC3, HERPUD1, KLF6, ABHD17B, NPC1, SLC35B1, BAX, WDR55, TLE3, UTP3, AP1M1, ADPGK, YPEL5, GGA3, CTDP1, AKAP8, SEPHS1, ACTR2, DOCK2, SELPLG, RHBDF2,
DDX27, MED20, LPXN, GGA2, VCP, BICD2, H3-3B, ABCB7, ELMO2, SLC37A1, MAPK1IP1L, JKAMP, TOR1AIP1, MARCHF9, NFATC2IP, LAP3, BACC1, CTSO, CNPY3, PYCARD, TMED5, TUBGCP3, MAPRE1, HSP90B1, TMEM267,
RIOX2, COG3, CPED1, SKAP2, OXSM, AKIRIN1, HLA-DPB1, EPSTI1, HLA-DRB1, MED27, KRABD4, IGHM, AIMP1, HSPA13, OGT, NOL8, GDI2, TPRG1L, EIPR1, HIP1, SH3TC1, ELL, ERAP2, RARS2, FLNB,
CD1C, CDYL, CHST11, ADA2, RELT, PRMT2IP, TMEM259, RRP9, BAHCC1, DRD4, IKBKG, HCAR3, PCIF1, FZD2, CD86, NLRP3, MS4A6A, EXOC5, UGGT1, INTS9, LILRB1, TCL1A, CD300C, CCL4, SCO2,
ADGRE2, RUBCNL, TAFAZZIN, FAM30A, MTMR12, DHDDS, IKBKB, SPTLC2, FPGS, IGL, EXOSC5, SNRNP27, XRN2, CLN3, PSMB10, PIAS3, JAK2, CD38, THUMPD2, ARHGAP4, ERCC1, FCHO1, DNASE1L1, MAP3K2, CSF2RB,
PIK3R5, FES, DRAM2, CDKN2D, OR7E47P, TRIP4, CSTF1, PAFAH2, HLA-DQB1, STAMBPL1, TMEM63A, IGHG3, COG2, FCER1G, COMMD10, PARN, RPN2, TUBGCP2, MACROH2A1, SP110, SLC2A6, RNF149, TAGLN2, PDIA4, DPP3,
MSL3, SON, BCL7A, METTL13, PTPN18, SEC63, DACH1, YJU2, AKAP17A, DPH1, MOB1A, CD300LB, CAPN15, CARD11, SIT1, PLEK, RAB8A, IFIT2, PPP5C, TMEM260, EIF4A1, TYMP, DTNBP1, LEMD3, DNAJC3,
ITFG2, PAG1, ITGAE, SLC38A1, CPVL, MAN2A1, SDF2L1, UBE2K, PIK3C3, TCIRG1, ARPC4, TMED10, DDX3X, TRIM38, ARID3A, SLC43A3, BANP, YME1L1, TFCP2, MTMR14, SRGAP2, PPCDC, PPP1R15A, ALG5, MPPE1,
RIOK2, CNOT8, SAP30L, ANKRD12, UBFD1, TBC1D14, ATP10D, CYBB, ATOSA, SUPT3H, WASHC4, NADK, ATP10A, GAS6, SH2D3C, AAR2, ASPSCR1, SRSF6, GNA15, DEF6, OAS1, RHOT2, MANBA, SMARCB1, IGHA1,
ST14, TAP1, STX18, VPS45, CD164, SHQ1, PANX1, ZNF266, ANAPC5, SRP19, TREX1, NACA, SLC26A6, TFPT, CLIC3, MYD88, ITGA4, CTSZ, MAP2K6, CAPG, TRRAP, GTF3C3, REPIN1, ANKRD13A, LARP4B,
CXorf38, MX2, FCGR2C, GGCX, FGD2, PLXNC1, PSMD9, LIMD1, MAPKAPK3, LHFPL2, MAP3K14, PLEKHO1, ZFAT, ITM2C, CERK, ARRDC3, SPHK1, CFP, CLEC4A, NFKBIE, IGSF6, EGR2, GALK1, PCED1B, BANK1,
AGO4, CACNA2D3, MAP4K1, GPATCH3, FGL2, ADA, LILRA6, LILRA2, PLPP5, TLR2, TLR8, TFEC, CCR1, CCNL2, STX11, IGKV3-20, FCRL5, TLR6, CD1D, MNAT1, MFSD1, SIK1, MNDA, INPP5B, LTB,
POLR3C, DHX38, DDOST, THEMIS2, ARHGAP9, WDR81, PIM3, RHOF, TRPV2, NDUFAF1, GALNT1, GLIPR1, STK17B, LGALS2, PREB, ACAD8, NOD2, FCGR2B, IGKC, IL1B, MCL1, SENP3, CCNL1, EFCAB14, TMEM50B,
IQGAP2, ARMCX6, AP1S2, TOR3A, VCPIP1, LYN, PSENEN, DEDD2, ZMAT5, CHAMP1, NOTCH2, RDH14, HCLS1, HSPA6, TRAPPC9, CHD1L, POU4F1, RRAGC, KCNK6, LILRA1, SLC35H1, MMS19, RUFY1, UBE2G2, NUDT13,
ACTR5, BTK, INTS15, LSM10, SUB1, TAP2, EIF2AK3, MAPK14, GSPT2, LY96, CTSS, RTF2, PREX1, NEK9, NTAN1, EOLA1, ARF6, NSMAF, PTGES2, PMF1, PDE4B, TRIM22, RNF139, CXXC5, CORO1B,
MAN1A1, GOLGA1, NRP1, SH3KBP1, PACSIN1, PSD4, XRN1, SEC24C, RIC8A, SHOC2, KLF4, CHCHD5, CD302, TM9SF1, SPTLC1, NXPE3, SEC61G, CHAF1A, HLA-DRA, GAB2, VAMP8, MMP11, UBL7, VEGFB, SCARB2,
GNL2, VPS41, IQGAP1, DR1, TRADD, CYBA, TBC1D4, MAGT1, DDAH2, PIK3CD, ZXDC, FKBP11, IGLV3-19, RPN1, RMDN1, CYRIA, TRIM14, KPTN, FOSB, TCP11L1, SLC35A4, GPATCH1, MED22, PLCB3, EBAG9,
ZNF317, ACAD10, NUBP1, AAMP, PTPN2, CHST15, CCS, WAPL, C5orf15, TAB2, MAPKAP1, C11orf24, NME6, HS1BP3, TYK2, TENT4A, ZRANB2, SLC46A3, TAOK3, TMEM131, USP16, ATG4B, WHR1, FASTKD5, TNFSF13,
PPP6R1, THADA, KYNU, INTS6, IGKV4-1, SUMF1, FN3KRP, DERL2, MAPKAPK5, DERL1, NKAPD1, CBFB, EDEM1, RNF113A, UBE2Q1, ZNF263, USP10, IFI16, MTREX, IL6R, SOX4, PPWD1, ING1, HTR3A, ATPAF2,
BID, VEZF1, PPIP5K2, PMS2P3, HHEX, SMIM3, SLC12A9, PCNT, UCK2, LMF2, CLEC7A, OSBPL11, P2RX1, VASH1, CD300A, ZNF281, SRBD1, SP140L, SLC7A6, ZNRD2, AOAH, P2RY13, VILL, FCN1, TRIM25,
TBXAS1, VENTX, APOBR, SERPINF2, TRAM2, LILRB2, SLC15A3, IFI44L, NCF2, PIGN, KLF13, TLR1, TOM1, SPI1, REXO4, IL10RA, HCK, IL13RA1, ARL4C, ZNF207, AVEN, WDR1, USP24, CSF1R, TMEM53,
HINFP, RRP36, TNFRSF1B, STAT1, ATG5, DCK, CLEC16A, MREG, EXOC6, APBB1IP, SLC35B2, MRPS10, ZNF783, RGP1, RELCH, RWDD2A, SRSF5, SPPL2B, ITGB2, ASCC3, KDM5D, TAPBP, PPIB, SNX6, MARS1,
MCCC2, TRA2B, STAG1, LY9, ZDHHC7, STX6, C1orf162, TACC1, SETX, ARHGEF7, FBXW5, RRBP1, SEL1L, SEC23B, PLBD1, VNN2, MTHFSD, CLEC2D, NDC1, LRCH4, STK38L, SCAF11, SAFB, PEX2, TM9SF4,
PLEKHG2, RIPOR1, LST1, ZBTB14, MAP3K3, SF3B1, CCR10, ITGB7, ADAP2, DOP1B, STX4, PILRA, ARPC5, TEFM, LGALS8, ZNF394, PAPOLA, RGS2, TTLL3, TYROBP, CIITA, ZNF136, NUDT1, TM9SF2, CARD8,
DPF2, SLC39A6, WDR37, SNX17, CCDC59, RPS6KA1, NOA1, ZBED5, FECH, NAA40, DHX9, RELA, ADAM10, RNF130, WAC, TMCO1, TBC1D10C, ARFGEF1, KDM6B, RECQL, TNKS2, MARCHF2, TCL1B, JUN, RNASEH1,
NUDT16L1, RBM8A, HCCS, RIPK1, PRP4K, TMEM258, GMIP, TRAPPC8, AIF1, SETBP1, RTEL1, TNFAIP3, CPSF6, TJAP1, ETS1, ZNF276, ST8SIA4, PAK2, TNNI2, DDX5, ZNF22, SERP1, PLP2, TRAPPC10, SLC25A46,
LSP1, GPAA1, RBM22, TFAM, DHX8, SELENOF, ZNF335, TOR1A, CORO1A, SEPTIN9, CCDC12, TSPAN13, NNT, CDC50A, SEPTIN1, CERS6, DDX18, KPNA4, HAUS3, VSIR, NXF1, PTPN22, ACAA1, PLIN3, APEX1,
TMEM161A, COTL1, SLC20A1, BIK, KCTD20, CTC1, CXXC1, SYNCRIP, SNAP23, CTBS, PLEKHF2, ZNF124, SYNRG, ASB6, KDM2B, PARVB, PMVK, GINM1, RYBP, TMEM33, CTSC, FAAH, GNG7, SNX4, ARHGAP30,
CYB5R4, ADAT1, ZC3H7A, RASSF5, INPP5D, CD163, TGFBRAP1, BRPF1, NIPBL, GPATCH2, ISG20, CARD9, S100A12, IDUA, NFKB1, ITGAX, HK3, WAS, RNASE2, SENP2, IGKV1-5, BLK, EPS8L2, PPM1M, IL16,
PLA2G15, IGHD, ITCH, CHCHD7, MCM5, HCFC2, ZDHHC14, ENTPD1, MRS2, GPR65, TOP1, CSNK1G2, DUSP2, IRAK1, DNAJC10, STXBP2, AK2, DNAJC11, TASP1, CBLB, DDX17, TIMM10, TLR10, LRRC36, RPS6KB1,
TRMT1, ENTPD4, RBL2, BCLAF1, PBX3, ABCA7, XAF1, SLC7A7, ALG6, SECTM1, RPS10, ABI1, TBCC, LILRA3, DPAGT1, CASP1, JMJD6, LCP1, HLA-DRB6, HSPA14, ZGPAT, MGST2, GOLGA5, NMD3, ABI3,
FEZ2, TYW2, COQ4, DUS1L, EVI2B, SUGP1, CHFR, OSTM1, FOS, CES3, RASGRP2, IGLV1-40, GCN1, NCLN, APPL1, YY1, SMAD2, GRSF1, PARL, COG7, EOLA2, VAMP7, SINHCAF, FCGRT, RACK1,
IDE, APOBEC3A, PECAM1, NIFK, C6orf62, KDM5A, VRK2, DNM1L, CACUL1, BTG2, BST1, ARFGAP3, MYDGF, STK10, ADAM28, NDST2, MED13L, ZBTB25, SETD4, MTRF1, EIF2B4, VAMP5, MGRN1, DAPK1, TXLNA,
MVD, SEC11C, BST2, EIF5, ADAM19, HBEGF, LOC100127972, PATZ1, CPSF3, MTMR10, ZBTB1, LOC440434, ME2, DUSP1, NPC2, RNF126, ZNRF2, SEC61A1, CWF19L1, MIIP, AKNA, PLXNB2, H2AC13, CCDC69, IRF5,
OAS2, VPS13D, RPS6KA3, LILRA5, SLC39A10, FAAP100, PEX13, SELL, MTPAP, ARHGEF6, PSMD13, GRAMD1A, GPKOW, XPA, ERGIC2, CEP164, ARPC1B, MAGOHB, WDR74, MCRS1, RECQL5, FKBP5, COG4, GTF2B, UBLCP1,
TMEM126A, PPP1R2, YIPF5, IER2, MYO5A, TENT2, CRNKL1, SURF1, REPS2, NUP42, PTEN, TBC1D8, HLA-B, RAC2, METTL3, DCAF12, PPIL2, SLTM, SRGN, GNS, GALNT7, AZIN1, PSME3, PARP4, CDCA7L,
KMT5B, ERLEC1, SIRT1, DGKA, TTC17, THOP1, ENY2, HEATR3, ANGEL2, YIF1B, GIMAP1, VPS13C, SLC25A36, GRN, GNLY, RBM3, ICE2, GZMK, ACAP2, PRPF31, E2F5, STARD3, GLE1, CAT, IRF1,
NOC4L, POGK, MLXIP, SLC27A3, NCF1C, IL18RAP, MYO15B, NCF4, GMEB1, IGLJ3, ITGAM, FCRL2, HLA-DOB, KLRB1, ARHGAP25, CSF3R, PSTPIP1, TMEM71, TNFAIP2, PLCB2, RAB11FIP1, CSNK1G3, STK11, CCDC91, DAB2,
TGFBI, SLC61A1, CD93, ABT1, ALOX5, SRSF7, BRD2, CSNK2A1, WARS1, PMAIP1, PHF10, NFKB2, IGF2R, RSRC2, VPS33B, ICE1, MOGS, EFHC1, ZNF18, LPGAT1, TM2D2, TMEM127, EMC1, TOX2, FAM91A1,
STARD7, IFI44, CRADD, DLEU1, MIGA2, XPNPEP1, HYLS1, SEC14L1, SPSB3, CTNNBL1, DEF8, ANAPC1, S100PBP, REC8, SMARCAD1, BCKDHA, SUPT4H1, ETNK1, PMM2, CLPX, PES1, DHRS7, ZSCAN16, NAGPA, PPM1D,
RASSF1, SLC25A32, MCEMP1, PPP3CC, DIPK1A, GTF3C2, ZNF227, POU2F1, VCAN, CYTH1, LAMP1, NUP210, TMEM164, HACD4, FRAT2, RPA1, PPP3R1, UBE2G1, TRIM68, KANSL2, KDM7A, QARS, VOPP1, EZR, SIRT7,
LAPTM5, SLC30A5, ZHX2, FHIP1B, PRPF38B, RABL6, EIF2A, SOS1, RCSD1, HEMK1, MCM9, DNAJC30, H2BC12, MALAT1, POP5, REL, YKT6, AP1G2, EAPP, POLE4, USP8, SND1, AKAP13, STAT6, INTS8,
DCTD, SEC24A, TMED9, TAGAP, FAM32A, PRDM1, NFATC1, NCOA4, COASY, USPL1, TWF2, AQR, UBP1, NUMA1, GPX1, ADPRS, CD74, UBE2D2, HNRNPM, PHF2, NOLC1, TBC1D5, MLX, ARRB2, MICB,
P2RX5, NIF3L1, NUCB2, TMEM208, ARF1, SRP54, FNBP4, CMTM7, TRAPPC12, ATG7, SPRING1, POLB, DMAC2, NLRP1, FAM156A, GCNT1, ING4, PPBP, VAV1, MAX, EIF3A, LSM12, ST6GAL1, OXSR1, SRF,
PABPN1, ATF7IP, MYO1F, VCPKMT, ZNF408, HECA, LGALS9, PEX26, NRDC, USP3

Low expression (186):
PDZD7, SLC22A11, CCR3, DEFA5, PRDM14, ZNF189, FEV, PRSS1, ATP7B, SAMD4B, CEP41, EDN3, SPTBN5, BCL9, MCM3AP-AS1, SSBP3, MADCAM1, DDC, SP3P, LOC646934, IFT122, GDF5, MTARC2, OR1F2P, DRC4,
DIPK2B, CEACAM1, ZNF35, ADAM12, CABIN1, MTHFS, IGSF1, HBD, ZKSCAN3, TLX2, TDRKH, TMPRSS4, MRGBP, NINL, SPACA1, CLTCL1, PAQR4, IFT88, HOXB9, LHX3, NT5M, CA14, PCDHGA1, JRKL, MED7,
CDR2L, NEU3, GABRQ, TBKBP1, HYAL1, HCFC1R1, ZNF343, CABYR, PNMT, MTHFR, MACROH2A2, HSF2, BBOF1, DALRD3, FSCN1, SUSD4, ROR2, RAMP3, CKMT2, OCA2, ADRA2C, ALOXE3, PHKG1, CSF3, ASAP3,
RIPPLY3, BRAF, RAB3IL1, ZC3H7B, PFKFB4, CRYGA, CFAP69, ANGEL1, SMAD1, ERF, TBX5, SEMA6C, ASIC4, KCNK2, ABHD11, MMP9, RS1, TSHB, ZFPL1, INKA2, DMWD, TNK1, KIF1C, CLIC5, SYNJ2BP,
ZNF506, LLGL1, DLX2, ECE1, POU3F2, NCR2, CCL27, PCDHB12, NIN, MAP2K5, ZFR2, CNNM2, CORO2B, COL14A1, PDE6G, BCL2L1, LRRC61, ARL4D, ONECUT2, TSPY1, GPR135, CAV3, SHB, DPY19L1, PAMR1,
SIGLEC8, HDAC11, ERC2-IT1, UBE2NL, SLC29A2, P4HTM, LIMS2, SLC37A3, DOCK9, STYK1, POLL, ITPKA, HECW1, FLRT1, SMARCC2, CD151, COPZ2, TPSAB1, TNFRSF9, PIEZO2, HEG1, NEIL1, TESPA1, ZMYND10, PDE11A,
TPSB2, ALDOAP2, GATC, NECAB3, LOC389906, HERC3, ZSCAN12, FAM162B, FOXJ1, OR2H2, GSTM5, ATXN2, KIF15, ZNF200, POU6F1, BNC2, NRIP2, FAM182B, MAP3K10, CRB1, PAPPA2, MOSPD3, NPR1, MCAM, ANKRD55,
PGAP4, ATP7A, LUZP1, HABP4, KCNJ8, ACOT11, KLHL9, LMCD1, MMP14, EDNRA, PNPO

Gene set: BDCA4+_DentriticCells
